Gene group: C-C motif chemokine receptors (CCR)
Species: Homo sapiens
Database: HGNC gene groups
Description: References: PMID:21295066, PMID:24218476.
Identifier: HGNC group 1091
Parent terms: subgroup of Chemokine receptors

Members (10):
- CCR1 (C-C motif chemokine receptor 1)
- CCR10 (C-C motif chemokine receptor 10)
- CCR2 (C-C motif chemokine receptor 2)
- CCR3 (C-C motif chemokine receptor 3)
- CCR4 (C-C motif chemokine receptor 4)
- CCR5 (C-C motif chemokine receptor 5)
- CCR6 (C-C motif chemokine receptor 6)
- CCR7 (C-C motif chemokine receptor 7)
- CCR8 (C-C motif chemokine receptor 8)
- CCR9 (C-C motif chemokine receptor 9)
